Organism: Drosophila melanogaster
Source: FlyEnrichr library GO Biological Process 2018
Set type: genes annotated to a Gene Ontology biological process

Genes (10):
Aplip1, Arp1, CG42837, DCTN1-p150, DCTN2-p50, DCTN5-p25, Dhc62B, Dhc64C, Dlc90F, Lis-1

Gene list: retrograde axonal transport (GO:0008090)
